# ZNF764 (zinc finger protein 764)

Organism: Homo sapiens
Source: ChEA3 tissue library, other lower GI
Content: genes co-expressed with the factor in samples of this tissue

Co-expressed genes (300):
ZNF428, HAGHL, SF3B4, MAP1LC3A, SURF2, CCDC97, DDX54, MLST8, MCRIP1, LMF1, THAP8, TXN2, CSNK2B, NOSIP, MRPL28, YIPF2, RFX1, FAM32A, PPDPF, METTL26, MRPL58, TECR, PRPF6, RPF1, LAGE3,
G6PC3, DRAP1, SF3A2, CLPP, DNAJC30, ARMC6, YJU2, ARL2, RPS28, IMP4, BEX3, ABCF1, CCDC107, SLC25A6, TCF25, CXXC5, DDA1, PRKAR1B, RP11-449H3.3, SLC35H1, SMIM29, MUTYH, SEZ6L2, PQBP1, SNRNP27,
URM1, RAB11B, CUEDC2, KDELR1, OTUB1, C19orf25, TIMM44, NME3, SAP25, SELENOW, TRUB2, MRPL4, GFUS, CLYBL, NDUFS6, RELA, VMAC, MAP2K7, TADA3, MRPL54, COX6C, SNRPD3, SURF6, BTF3, GPX4,
NFIC, ABHD14A, NDUFS3, ELP6, IKBKG, MRPL23, ERCC1, BRD3, RHOC, ARF5, RPS20, RPL27A, PHLDB3, PTPN23, CH17-270A2.2, NAXE, NDUFB10, RPL18, RPL37, ZNHIT1, COPS6, ZNF511, NUDT16L1, JAGN1, UBL7,
RPS15, NKIRAS2, ZMAT2, FAU, ISY1, RPS17, TEX264, ZNF593, P3H4, OCEL1, RNASEH2C, RPL19, PDCD11, SSU72, MRPL37, RHBDL1, BABAM1, IDH3G, NFU1, VPS72, RTL8A, GPS1, STOML1, PRKCSH, MRPL34,
LHPP, DCPS, TOMM7, COX8A, CD72, CWC25, RNF7, MVB12A, RAB24, VPS28, MRPL38, BRD4, SERF1B, SH3BGRL3, BANF1, EIF3G, GHDC, YIPF3, AP4M1, POLR2E, NDUFA12, RPL29, RP11-804M7.1, NDUFS7, U47924.6,
NDUFA11, JOSD2, NDUFB2, NAPA, LIN37, CUTA, ARL16, DYNLL1, TMSB4XP4, RPL26L1, VEGFB, NDUFB11, PRDX2, PEX39, LRRC27, MRPL44, POLR2L, RABAC1, PRKRIP1, TIGD5, COX5B, ATP6V1F, FAM221B, C8orf82, PRMT2,
NANS, HNRNPM, SPSB3, INO80B, FSAF1, RPS26, ZNF526, ITPA, SGF29, MAP1S, UBL5, SPAG7, PSMG3, AP2S1, NDUFB7, S100A13, PSMD9, MRPS18B, RNASEK, YIF1A, RAB13, BBLN, RPS29, SCYL1, TMEM11,
DNAJC4, AXIN1, C12orf57, COXFA4, UBA52, MRTO4, ATP6V0C, MCRS1, MRPL57, RPS19BP1, WDR18, NELFE, HCFC1R1, UBIAD1, NHP2, PIN1, RMND5B, NDUFA13, CCS, GTF2F1, POP7, ZNF703, NBDY, SIVA1, MRPS18A,
SCAND1, RPL36, UBXN1, MRPS21, CHCHD1, PAK1, MANBAL, COX7C, NGRN, COPS9, NACA, RP11-644F5.10, TAF6, ANTKMT, ABHD8, FAM167B, ELOB, KPTN, MTG2, REX1BD, SUPT4H1, MUM1, RBM34, UQCC2, HARS1,
RPS12, ZNF696, TOMM6, SSBP4, RFXANK, SNRPB, PSPN, PSME1, HSD17B10, PNKP, CLTA, CHID1, RNF25, MRPL20, PCGF1, B4GALT7, NT5C, AC012314.1, AC012314.2, AC012314.3, AC012314.4, AC012314.5, AC012314.6, LSM2, PHPT1,
RPL34, WDR83OS, USE1, NPM3, TBL3, TBCA, TMEM53, UQCR11, GPATCH11, HSPB1, DALRD3, MED16, RPL36AL, NME2, ORAI2, STX10, UQCRQ, PRAF2, MZT2B, ATP5MF, SSR4, NAA38, SLC39A3, NFYC, DDIT3
